Organism: Homo sapiens
Source: Harmonizome dataset NURSA Protein-Protein Interactions
Set type: interacting protein
Association: protein-protein associations by co-occurrence of proteins in complexes recovered using IP-MS
Measurement: protein complex by immuno-precipitation followed by mass spectrometry

Genes (3):
POT1, TERF2, TERF2IP

Set: ACD
adrenocortical dysplasia homolog (mouse). This gene encodes a protein that is involved in telomere function. This protein is one of six core proteins in the telosome/shelterin telomeric complex, which functions to maintain telomere length and to protect telomere ends. Through its interaction with other components, this protein plays a key role in the assembly and stabilization of this complex, and it mediates the access of telomerase to the telomere. Multiple transcript variants encoding different isoforms have been found for this gene. This gene, which is also referred to as TPP1, is distinct from the unrelated TPP1 gene on chromosome 11, which encodes tripeptidyl-peptidase I. [provided by RefSeq, Jul 2008] (NCBI Entrez Gene Database, 65057)
Link: http://www.ncbi.nlm.nih.gov/gene/65057
